Gene list: 16794254-Table1
Species: Homo sapiens
Database: Harmonizome dataset GeneSigDB Published Gene Signatures
Study: PMID:16794254
Link: http://genesigdb.org/genesigdb/signaturedetail.jsp?signatureId=16794254-Table1
Set type: PubMedID
Association: gene-PubMedID associations by PubMedID of publication reporting gene signature
Measurement: association by data aggregation

Genes (48):
ACOX1, ACVR2A, ACVRL1, AVIL, B4GALT4, BCL2L1, CAPG, CDK16, CDK7, DLGAP1, DUSP2, EEF1AKMT3, ELL2, GALT, GRAMD1B, HYAL3, IL12A, ITPR3, JRK, KAT5, KLF7, LAD1, LAMB3, MELK, MTHFS,
NBEAL2, PHF20, PHLPP2, PLAT, PRKAB1, PVR, RAB30, SEPTIN11, SERPINE1, SLC25A1, SLC5A6, SMAD6, SMS, ST8SIA1, TIAM1, TMEM97, TNFRSF14, TPST1, TRGC2, TSC22D3, TSR1, TTF2, VEGFA
